# gga-miR-101-3p

Organism: Gallus gallus
Source: miRDB v6.0
Method: targets predicted by MirTarget, scored from 50 to 100; a score above 80 is most likely real

Predicted targets, score 80 to 90 (201):
ADAM22, DUSP16, ANKRD9L, BMP2K, MEF2A, SHPRH, MSI1, TTPAL, SEPHS1, RCAN3, CACNB2, CEMIP2, CCNG2, RAP1B, PLXNB2, ARF1, SGMS1, CUBN, USP47, KPNA5, EPN2, GLE1, DLC1, ZNF831, TPPP,
PCTP, FSHB, LIFR, ARHGEF7, THSD4, TMEM55A, KHDRBS2, SMARCA2, STX11, CAMK2D, ABCC3, VPS35, TRAPPC8, PSMA2, ABI1, SCN1A, UBTD2, HACD3, CYP2U1, SSBP1, CDK8, GOLIM4, UBE2V1, RDH14, CERKL,
KPNA3, ID4, EOGT, MAPK8, LOC421965, TBL1XR1, COL26A1, EZH2, PPP2R5E, DMD, EMP1, GPR85, ARNTL2, ZSWIM5, RBM25, NXNL2, TGDS, MAPKAPK5, SLAIN2, NF1, DGKE, BEGAIN, MITF, SESN3, CNRIP1,
DCBLD2, SNAP23, AP1AR, TRAF3, TEAD1, SS18L1, MMD, NCAM2, PROX1, NR5A2, DIPK2A, TTYH3, NHLRC2, RIOK2, GSK3A, CFDP1, HTRA3, RTKN2, ATXN1, LOC423752, RBBP7, BDNF, AGAP1, KIAA1958, RGS8,
MYEF2, MKL2, PUS7L, SAMD8, KLHL31, OVOL3, TMTC2, CLPX, SUCLG2, LRATD1, CXXC5, TES, RNPC3, ETNK1, LMO3, MAP3K4, TRIM24, RAB11A, GRIA4, SDF4, RSPH10B, RHOF, PPP2R2A, MAGI3, DPP6,
PEX2, MFAP3L, CCDC88A, CPEB1, SALL3, APOPT1, FAM222B, BFAR, ANKRD17, ITIH3, PAXBP1, SLC36A4, PAK2, EPHA10, RAB4A, ASPA, PENK, ITGB8, CEMIP, WDR47, IMPAD1, DAD1, ANKRD29, NFASC, FST,
MTX3, COL4A5, ABCG5, ZNF830, TBC1D15, KIF15, BGN, MARK1, MAP7D1, TROVE2, BTBD3, SRGAP1, COX10, KDM3B, ZC3H12B, ZBED4, PPTC7, SLC19A2, FAM126B, FCHO2, SLC13A2, CENPU, TMEM230, PTH, RGS7BP,
E2F8, SLC40A1, GPR27, MBNL2, SALL1, MOSPD1, PIP5K1B, ZNRF2, PDXDC1, INPP5B, PIK3R2, E2F3, BMPR1A, TMEM106B, RFX6, TMCC1, MMP13, CCR2, TIGAR, KCNK7, PRMT1, TMEM271, ARFGEF3, GNB1L, SCN3A,
SRSF2

Predicted targets, score 90 to 100 (144):
- IQSEC1 (IQ motif and Sec7 domain 1)
- IPO8 (importin 8)
- ZBTB18 (zinc finger and BTB domain containing 18)
- BBX (BBX, HMG-box containing)
- STRN3 (striatin 3)
- CD274 (CD274 molecule)
- KCNMB2 (potassium calcium-activated channel subfamily M regulatory beta subunit 2)
- ANKRD50 (ankyrin repeat domain 50)
- UBE2D1 (ubiquitin conjugating enzyme E2 D1)
- KCNJ6 (potassium inwardly rectifying channel subfamily J member 6)
- MANEA (mannosidase endo-alpha)
- PHTF2 (putative homeodomain transcription factor 2)
- MFN1 (mitofusin 1)
- ADAM12 (ADAM metallopeptidase domain 12)
- BZW1 (basic leucine zipper and W2 domains 1)
- GRM1 (glutamate metabotropic receptor 1)
- RASGRP1 (RAS guanyl releasing protein 1)
- FBN1 (fibrillin 1)
- TET2 (tet methylcytosine dioxygenase 2)
- TBC1D12 (TBC1 domain family member 12)
- SBF2 (SET binding factor 2)
- ADAMTS20 (ADAM metallopeptidase with thrombospondin type 1 motif 20)
- CDYL (chromodomain Y-like)
- NAA15 (N(alpha)-acetyltransferase 15, NatA auxiliary subunit)
- PURA (purine rich element binding protein A)
- PDE7A (phosphodiesterase 7A)
- ERMP1 (endoplasmic reticulum metallopeptidase 1)
- QKI (QKI, KH domain containing RNA binding)
- PCDH7 (protocadherin 7)
- ZFHX4 (zinc finger homeobox 4)
- STX16 (syntaxin 16)
- PBX3 (PBX homeobox 3)
- SIX5 (SIX homeobox 5)
- ARFIP1 (ADP ribosylation factor interacting protein 1)
- SETD7 (SET domain containing lysine methyltransferase 7)
- C1GALT1 (core 1 synthase, glycoprotein-N-acetylgalactosamine 3-beta-galactosyltransferase 1)
- CREB1 (cAMP responsive element binding protein 1)
- LMAN1L (lectin, mannose binding 1 like)
- PHF3 (PHD finger protein 3)
- MEGF9 (multiple EGF like domains 9)
- PPFIA1 (PTPRF interacting protein alpha 1)
- SLC12A2 (solute carrier family 12 member 2)
- TSHZ3 (teashirt zinc finger homeobox 3)
- CCNT2 (cyclin T2)
- UBR3 (ubiquitin protein ligase E3 component n-recognin 3 (putative))
- CYB5R4 (cytochrome b5 reductase 4)
- SYNCRIP (synaptotagmin binding cytoplasmic RNA interacting protein)
- SHANK2 (SH3 and multiple ankyrin repeat domains 2)
- MAP3K9 (mitogen-activated protein kinase kinase kinase 9)
- PAFAH1B1 (platelet activating factor acetylhydrolase 1b regulatory subunit 1)
- SPATA2 (spermatogenesis associated 2)
- MARCHF7 (membrane associated ring-CH-type finger 7)
- HIF1A (hypoxia inducible factor 1 alpha subunit)
- CCDC186 (coiled-coil domain containing 186)
- TPR (translocated promoter region, nuclear basket protein)
- FUT9 (fucosyltransferase 9)
- CD109 (CD109 molecule)
- PTPN9 (protein tyrosine phosphatase, non-receptor type 9)
- ERO1B (endoplasmic reticulum oxidoreductase 1 beta)
- MYCN (v-myc avian myelocytomatosis viral oncogene neuroblastoma derived homolog)
- C12orf75 (chromosome 12 open reading frame 75)
- PDE4D (phosphodiesterase 4D)
- MAP3K13 (mitogen-activated protein kinase kinase kinase 13)
- WDR5B (WD repeat domain 5B)
- PPIP5K2 (diphosphoinositol pentakisphosphate kinase 2)
- PLPPR5 (phospholipid phosphatase related 5)
- ZEB1 (zinc finger E-box binding homeobox 1)
- MSI2 (musashi RNA binding protein 2)
- TP53INP1 (tumor protein p53 inducible nuclear protein 1)
- MAPK4 (mitogen-activated protein kinase 4)
- SPAST (spastin)
- AEBP2 (AE binding protein 2)
- KIF14 (kinesin family member 14)
- NFXL1 (nuclear transcription factor, X-box binding like 1)
- DLG5 (discs large MAGUK scaffold protein 5)
- SETD5 (SET domain containing 5)
- WWTR1 (WW domain containing transcription regulator 1)
- ZCCHC2 (zinc finger CCHC-type containing 2)
- ABHD17C (abhydrolase domain containing 17C)
- RASA1 (RAS p21 protein activator 1)
- GABPB1 (GA binding protein transcription factor beta subunit 1)
- POU2F1 (POU class 2 homeobox 1)
- ROCK2 (Rho associated coiled-coil containing protein kinase 2)
- SORCS3 (sortilin related VPS10 domain containing receptor 3)
- MBNL3 (muscleblind like splicing regulator 3)
- TTLL7 (tubulin tyrosine ligase like 7)
- ATAD2B (ATPase family, AAA domain containing 2B)
- SLC39A10 (solute carrier family 39 member 10)
- KIF13A (kinesin family member 13A)
- UBA2 (ubiquitin like modifier activating enzyme 2)
- ARVCF (armadillo repeat gene deleted in velocardiofacial syndrome)
- STC1 (stanniocalcin 1)
- LSM14B (LSM family member 14B)
- MYO1E (myosin IE)
- SLC1A1 (solute carrier family 1 member 1)
- SHISA6 (shisa family member 6)
- RTF1 (RTF1 homolog, Paf1/RNA polymerase II complex component)
- SLC4A4 (solute carrier family 4 member 4)
- EIF4EBP1 (eukaryotic translation initiation factor 4E binding protein 1)
- SNN (stannin)
- ATP1B1 (ATPase Na+/K+ transporting subunit beta 1)
- THSD7A (thrombospondin type 1 domain containing 7A)
- STRBP (spermatid perinuclear RNA binding protein)
- XKR6 (XK related 6)
- DYRK2 (dual specificity tyrosine phosphorylation regulated kinase 2)
- ANKRD12 (ankyrin repeat domain 12)
- ZFHX3 (zinc finger homeobox 3)
- TMEM263 (transmembrane protein 263)
- EFCAB1 (EF-hand calcium binding domain 1)
- SYNE2 (spectrin repeat containing nuclear envelope protein 2)
- NTNG1 (netrin G1)
- OPTN (optineurin)
- MOB4 (MOB family member 4, phocein)
- MFSD6 (major facilitator superfamily domain containing 6)
- DNAAF9 (dynein axonemal assembly factor 9)
- SCN8A (sodium voltage-gated channel alpha subunit 8)
- ANKMY2 (ankyrin repeat and MYND domain containing 2)
- MEGF10 (multiple EGF like domains 10)
- RAB11FIP4 (RAB11 family interacting protein 4)
- ELOVL5 (ELOVL fatty acid elongase 5)
- PIK3CG (phosphatidylinositol-4,5-bisphosphate 3-kinase catalytic subunit gamma)
- TFAP4 (transcription factor AP-4)
- ANTXR2 (ANTXR cell adhesion molecule 2)
- RDH10 (retinol dehydrogenase 10 (all-trans))
- ABHD17B (abhydrolase domain containing 17B)
- SRP54 (signal recognition particle 54)
- PTCH1 (patched 1)
- FBN2 (fibrillin 2)
- GCLC (glutamate-cysteine ligase catalytic subunit)
- GNPDA2 (glucosamine-6-phosphate deaminase 2)
- EHMT1 (euchromatic histone lysine methyltransferase 1)
- FBXL3 (F-box and leucine rich repeat protein 3)
- CCT5 (chaperonin containing TCP1 subunit 5)
- LRCH2 (leucine rich repeats and calponin homology domain containing 2)
- PNRC2 (proline rich nuclear receptor coactivator 2)
- LGR4 (leucine rich repeat containing G protein-coupled receptor 4)
- LOC107053870 (translation initiation factor IF-2-like)
- CAMSAP2 (calmodulin regulated spectrin associated protein family member 2)
- RAB5A (RAB5A, member RAS oncogene family)
- CDS1 (CDP-diacylglycerol synthase 1)
- ADAMTS3 (ADAM metallopeptidase with thrombospondin type 1 motif 3)
- PLRG1 (pleiotropic regulator 1)
- CERK (ceramide kinase)
- TSPAN17 (tetraspanin 17)

Transcript models since retired from RefSeq, score 80 or more (289):
XM_015274440, XM_015294961, XM_015277316, XM_015287788, XM_015277315, XM_004940455, XM_015285308, XM_015276409, XM_015278249, XM_428938, XM_001233410, XM_015284848, XM_015299598, XM_004943633, XM_015286886, XM_015290449, XM_015275753, XM_015282600, XM_015296167, XM_003641410, XM_015294964, XM_015278253, XM_015288658, XM_015288813, XM_015277592,
XM_015286888, XM_004941182, XM_015296176, XM_015295846, XM_015284323, XM_015286163, XM_015286885, XM_015280276, XM_015287054, XM_015276328, XM_015290881, XM_015290455, XM_015288439, XM_015286384, XM_004937725, XM_015290878, XM_015278246, XM_015296182, XM_015293747, XM_015279914, XM_015296171, XM_015290354, XM_416410, XM_015277150, XM_015287794,
XM_015277156, XM_015293455, XM_015275834, XM_015280445, XM_004943460, XM_004941619, XM_420414, XM_426077, XM_015278248, XM_015291424, XM_004938282, XM_015294960, XM_015274382, XM_015297371, XM_015290497, XM_015295121, XM_015279361, XM_015291728, XM_015278247, XM_015288010, XM_015284847, XM_015284326, XM_015276045, XM_015282905, XM_015296173,
XM_015279396, XM_015294962, XM_015296168, XM_015296170, XM_015286046, XM_004939917, XM_015286882, XM_015292092, XM_015300258, XM_015274411, XM_015280446, XM_004935577, XM_015292023, XM_004938482, XM_015280248, XM_015297556, XM_015274443, XM_015274715, XM_421853, XM_015288799, XM_015284841, XM_015276326, XM_015296545, XM_015294963, XM_015291426,
XM_015290457, XM_015281398, XM_015281305, XM_015284687, XM_015279350, XM_004949286, XM_004945071, XM_015274392, XM_004941184, XM_015279424, XM_015280286, XM_422176, XM_015296177, XM_015280344, XM_004937965, XM_015281576, XM_015284851, XM_015293465, XM_015273506, XM_015296546, XM_015298628, XM_015277147, XM_003642990, XM_015299764, XM_015295993,
XM_004944560, XM_015294188, XM_015294275, XM_015280450, XM_015275962, XM_015296172, XM_015275402, XM_004944286, XM_015280277, XM_003640755, XM_015280443, XM_015279386, XM_015274425, XM_015275735, XM_015288956, XM_015291052, XM_015284689, XM_015288794, XM_015289468, XM_015277159, XM_015275149, XM_015284320, XM_004937722, XM_015276407, XM_015287792,
XM_015295865, XM_015286890, XM_015290450, XM_015284325, XM_015284322, XM_015284690, XM_415853, XM_015288805, XM_015292444, XM_015276330, XM_015280285, XM_015289372, XM_015281985, XM_004946673, XM_015290295, XM_015275682, XM_004938814, XM_015290453, XM_004949285, XM_015283621, XM_015290874, XM_004941933, XM_003641409, XM_004941621, XM_015278245,
XM_015282141, XM_015298931, XM_015296178, XM_004940408, XM_015299600, XM_015275146, XM_015280274, XM_015282485, XM_015280341, XM_015295845, XM_004937723, XM_015276406, XM_015276224, XM_015280698, XM_015287699, XM_015292264, XM_015284688, XM_423284, XM_015290742, XM_004949281, XM_015277151, XM_015277153, XM_004949282, XM_015291427, XM_015274396,
XM_015273531, XM_004941932, XM_015300078, XM_015274401, XM_015276405, XM_015286383, XM_015277149, XM_015279387, XM_418657, XM_004949280, XM_015275967, XM_015275736, XM_015293130, XM_015291974, XM_015291913, XM_015279343, XM_004935234, XM_015274431, XM_015286879, XM_015275963, XM_015296183, XM_015280448, XM_004949283, XM_015289373, XM_015300547,
XM_015278509, XM_015290451, XM_015283900, XM_015289820, XM_015289465, XM_015290176, XM_004935074, XM_015286512, XM_015275131, XM_015287791, XM_015294274, XM_015287892, XM_015277314, XM_015281656, XM_004937731, XM_015275147, XM_015286157, XM_015275956, XM_004941185, XM_015296314, XM_015277148, XM_015275955, XM_015298713, XM_015300259, XM_015281657,
XM_015275148, XM_015284849, XM_015280279, XM_015296180, XM_015287631, XM_015274385, XM_004941735, XM_015285434, XM_421376, XM_004944356, XM_015284324, XM_015283527, XM_004937253, XM_015293464, XM_015286513, XM_015277155, XM_015277154, XM_015280444, XM_015276408, XM_015287789, XM_015292971, XM_015286883, XM_015296185, XM_015278254, XM_015284850,
XM_015275714, XM_015290456, XM_015284853, XM_015289467, XM_015290885, XM_015283899, XM_015286887, XM_015291907, XM_015274407, XM_015278255, XM_015287964, XM_015292530, XM_004938815, XM_015283526
